Relations of Homo sapiens DDR1 in MSigDB transcription factor motif sets, through Pathway Commons

DDR1 has its expression controlled by AR; EBF2; JUN; LEF1; REL; RELA; REPIN1; SREBF1; STAT1; TCF3; TEAD1; TFAP2A; TFCP2; TP53 [PMID 27634759]; ZEB1.